Cancer stem cell, Skin, Cutaneous Squamous Cell Carcinoma
Mus musculus, CellMarker 2.0

Papers: Lgr6 is a stem cell marker in mouse skin squamous cell carcinoma. Nature genetics 2017 (PMID 28945253)
Tissue: Skin
Condition: Cutaneous Squamous Cell Carcinoma

Marker genes (1):
- Lgr6 (leucine-rich repeat-containing G protein-coupled receptor 6): experiment (PMID 28945253)
